Pyrin domain binding
Rattus norvegicus, Gene Ontology annotations

Binding to a Pyrin (PAAD/DAPIN) domain, a protein-protein interaction domain that has the same fold as the Death domain.

Identifier: GO:0032090
Synonyms: DAPIN domain binding; PAAD domain binding
Parent terms: is a protein domain specific binding
Aspect: molecular function
Evidence codes: IEA electronic annotation; ISO sequence orthology

Genes annotated directly (2):
- Nlrp2 (NLR family pyrin domain containing 2): enables, ISO
- Pycard (PYD and CARD domain containing): enables, IEA; ISO
